Organism: Homo sapiens
Source: Human Phenotype Ontology gene annotations

Genes with this phenotype in their diseases (1):
- HNRNPK (heterogeneous nuclear ribonucleoprotein K): Au-Kline syndrome (OMIM:616580, 1/2)

Phenotype: Abnormal four chamber view of the fetal heart
The four-chamber (4Ch) view of the fetal heart is the most widely used screening examination for the detection of structural cardiac abnormalities during routine fetal ultrasonography. In the healthy normal fetus, the apical 4Ch view demonstrates four well-developed chambers, a concordant atrioventricular (AV) connection, unobstructed AV valves (mitral and tricuspid valves), the foramen ovale flap opening into left atrium (LA), and an intact interventricular septum. Additionally, the pulmonary venous opening can be visualized at the LA wall. Any structural deviations from normal anatomy may lead to congenital heart disease that can be determined by the 4Ch view of the fetal heart's ultrasound imaging.
Identifier: HP:4000105
Synonyms: Abnormal four chamber view
Parent terms: is a Abnormal fetal cardiovascular morphology
